Organism: Homo sapiens
Source: GTRD 20.06 (part 1 of 2)
Method: at least one ChIP-seq meta-cluster of the factor in the promoter, -1000 to +100 bp from the transcription start site

Bound genes (4525):
AC110058.1, RPS24P12, CAPS2, BBX, AHCYL2, TMEM245, AC137590.2, ARL4A, SNORD118, AC092068.1, ENSG00000262879, AL121655.1, HIP1, GSDME, PPP3CA, MCC, GFM1, SSR3, C2CD3, CCDC91, CDKN1B, SLC9A9, SEPTIN9, TULP2, RFX1,
FLYWCH1, RNU6-992P, AC010105.1, LOC100422418, NDST2, VIPR1, ENSG00000265428, ZNF749, SAMSN1, DHRS7B, NAIF1, DGKZ, SHQ1, AZI2, ENSG00000264845, USP36, CEBPB-AS1, JAKMIP1, RERE, YDJC, PSKH2, PLAG1, AC087362.1, CEP44, TAF8,
DNAJC27, ZNF736, CCNK, TIMP1, OARD1, ZCCHC2, ZNF17, ENSG00000268744, ATP6AP1-DT, AC004231.3, NFYA, MYO18A, GLRA1, NEU1, ENSG00000283623, SRP72P2, WNT3, ST6GALNAC2, YPEL2, CDK9, CYP3A51P, ENSG00000243280, HMG20B, GPSM1, ENSG00000276089,
NOVA1, SFXN5, RRAGC-DT, ZNF408, MAP3K13, MATN1-AS1, JAG2, PRDM9, PMF1-BGLAP, TARBP1, RELN, KBTBD11-OT1, NSMCE1-DT, CCDC28A-AS1, RFWD3, DMD, ENSG00000261886, UBA1, WWP2, MEF2D, ARFGAP2, OTOG, FICD, LURAP1L-AS1, MICAL3,
AC064801.1, NBPF12, TCF3, ENSG00000255073, MIR4795, SCAT2, AL353803.4, ENSG00000236269, ARHGAP1, ANKZF1, SIX2, PLCL1, LINC01679, TXNRD1, TDRG1, VARS1, TUBB4B, ENSG00000215515, AC012676.3, LINC02831, NEMP1, NUP43, SHOC2, AC020978.4, LOC124902076,
ENSG00000254929, METTL22, H2BC10, ENSG00000226987, TRAJ35, JPT2, ENSG00000228404, MACROD2, LRRC74B, CORO7, LOC285638, PGK1, CLCF1, PRDM1, AVL9, SNORA84, CHMP2A, SLC24A1, MED27, HDAC11-AS1, HOOK1, ORMDL2, PPP1R21, TBC1D17, LINC01711,
WDR45, ENSG00000271616, PIN1, EMG1, RPUSD3, ENSG00000267036, ERICH1, TRAPPC6A, AP002433.1, AC016994.1, ENSG00000225506, ACTR2, ANKRD12, PIPOX, UCP2, PDP2, ZNF430, SCYL2, SLX4IP, ENSG00000282381, LAMTOR4, AC103724.3, HERC3, ENSG00000282278, TCEANC,
ZNF773, UBE2V1P4, ELMO2, HNRNPC, CCDC86, FIRRM, NFE2L2, TMEM14B, SMAD3, LINC01843, ENSG00000213160, ENSG00000163156, LMTK3, TEN1-CDK3, FAM227A, LIMS1-AS1, TRAFD1, AL353622.2, PRDM11, USP48, MAP2K3, ENSG00000272888, ENSG00000213297, CCZ1, ENSG00000250900,
ACTR3, RTN4, LRP10, SLC35E4, LINC02985, SNW1, PITX1, IPO11, CSRP2, ENPP3, MYH9-DT, OSBPL8, EHF, ABCC5, EXTL2, KLHL25, SGIP1, DMWD, AC009163.6, DSCR8, HSPA2-AS1, TOP2B, GATA3, KEAP1, AC020922.4,
CLUL1, ITGB1BP1, CYB5R5, ENSG00000164393, ENSG00000249069, ENSG00000216331, CREB3L3, AL360012.1, RGMB, CEACAM21, SCAMP2, ZFAND6, PKHD1L1, BAZ2A, WDR59, ENSG00000265758, BCAS3, NFKB1, GET4, RHOB, AF129075.2, CD63, HRAS, DLL4, HEXA-AS1,
PIH1D1, ALG9, ADRM1, AC013394.1, KLRG1, ATG2A, ZNF519, DPYS, R3HDM1, GNB4, OTOP2, MEF2C-AS1, SYVN1, RPS18, SLC39A6, PSMA3-AS1, FOXK2, INSIG2, ARRDC3, STXBP5-AS1, EVA1C, CCDC124, RBM4, FOXO1, UFD1,
AL592164.1, TSACC, PLK3, RPS11, EIF3G, SP5, ELF2, H2BC26, LIG1, PDE4A, H2AC10P, LOC100129923, OTULINL, ARRDC3-AS1, ENSG00000145391, CASP10, RN7SKP123, ZNF92, S100PBP, APOLD1, RPSA, ISCA1, SRGAP3, SDHD, SFT2D3,
PHTF2, AL355075.4, ANAPC15, HRGP2, EXD1, KCNE4, ENOX2, ENSG00000253181, BDNF-AS, KLF2-DT, EMC9, ZNF732, ZNHIT1, DLL3, RBFA, LOC100128334, AC067817.1, OGT, PLAGL1, HACL1, ENSG00000256077, BICD1-AS1, EXOSC8, ACAP2, OR8Q1P,
ENSG00000269476, SHC4, ENSG00000267059, SEC11C, MGAT5, MED30, GAD1, ZNF674-AS1, JUNB, MGST1, LENG9, BHLHE40, ENSG00000206145, LINC00964, SLC52A3, FRMD6, PIGO-AS1, ZNF100, RIN3, WDR36, RNF19A, MSANTD4, MEX3C, MOSPD3, RXRA,
ZNF273, FAM114A2, HES4, RNU6-919P, LOC124902860, ENSG00000283627, FMN1, PTMA, MXD1, ENSG00000198106, ENSG00000233797, TMEM138, ZNF763, RNU2-63P, WIPF2, SFR1, CA1, ENSG00000223725, FZD4, CABIN1, TRMT61B, WDR47, DDI2, GPD2, ZNF687-AS1,
RNU7-1, C19orf44, MAF, CSMD1, RTTN, FHL1P1, FAM76B, LOC107984948, QARS1, TTBK2, FDPS, TCEAL8, SLC39A14, AL354707.1, CALR3, EEA1, DEFB132, CYB5B, RNF5, HNRNPAB, ST3GAL6, MRPL10, CENPN, TPM4, AL355490.2,
TTC17, AC073263.2, SPIRE2, PLCG1, COMMD9, ABCA7, ASAH1, FKBP6, PROSER3, SRBD1, LSM3, ENSG00000277922, CUEDC2, RPSAP54, NADK2, CYB5D2, CD27-AS1, COX5A, CHST15, ZNF644, BMI1, ENSG00000226220, RBM23, ENSG00000258380, TUBGCP6,
AP4M1, TMEM59, EPS8L2, ENSG00000265342, LINC02756, ENSG00000273269, H1-3, ZNF738, JCAD, TNS1, BLOC1S5-TXNDC5, ENSG00000233236, SNORD96B, SUGP2, RNU2-17P, TECR, ZNF343, PQBP1, PRKAR2B, EPS8L1, PBX3, NSF, EIF4A2, MIR3651, CCDC159,
RN7SKP116, GATA2, ENSG00000261304, ASTN2, RN7SKP192, RABEPK, UCHL5, PGAM2, SMIM14-DT, ENSG00000248092, LRRC27, CENPA, ATP6V0D1, MED8, ENSG00000227755, LRRC28, ZFYVE26, PPP1R1B, HMG20A, AL583810.3, CHD1, KLHL41, ACAT1, PARN, AL354919.2,
SNAP25-AS1, MPP1, USP5, GYS1, ENSG00000247199, GPR137C, MIR3678, ARHGAP21, ENSG00000271040, INHBE, COQ7-DT, PIK3C2B, PNPLA4, ENSG00000268750, MYO1D, AL451085.1, HOXB-AS4, PPP2R1A, ZHX3, RGL2, C17orf75, SLC30A7, C22orf39, AC100871.2, CAMTA1,
RARA, HS3ST3A1, PANK2, LMAN2L, LTBP2, BBS10, RNF13, NPHS1, NUP50, BAIAP2, MOB4, KCNB1, KRTCAP3, ENSG00000217825, RABEP2, FLJ33534, AP003498.1, HCG22, EXOC4, P4HA2, VANGL1, FLYWCH2, TMEM126B, NQO2-AS1, ZNF726,
BST1, ANK3, PFKFB4, MBOAT2, MEG3, PXN-AS1, PBX1, HCCS, ELAVL1, ODF2, ZFP30, SPPL2A, ATP2B1, ZNF93, FUT8, MIR22HG, KANK3, RNU7-55P, COL9A2, ENSG00000249406, AP2A1, STAMBP, NPL, MAN2A1, MIR1245B,
SLC25A44, ENSG00000267084, ENSG00000278918, MIR1183, ENSG00000261884, EIF1AY, ARHGEF2-AS1, SEMA4C, MYG1, CTSA, PDXDC2P-NPIPB14P, THAP9-AS1, MAPK8IP2, ATG16L1, COQ9, RRAGC, AC093072.1, IK, AC098479.1, NDUFB4, RNF8, HOXB3, MIR3661, AGRN, COQ7,
TBCK, ALKBH5, EPC1, SZT2, PPP1R7, ENSG00000225969, CLMP, ENSG00000267278, SUGT1P1, PCID2, ENSG00000259609, LMO2, LCMT1, AC011498.1, DHCR7-DT, NAT8, AC012464.2, LYPLAL1-DT, INTS12, ZSWIM3, EPHA7, CCT6P1, HSD11B1L, ZNF136, EVL,
TTC16, MAN2A2, LOC100422399, HNRNPA3, GGPS1, PPP6R1, PPP4R3B, TBL1X, TCF7L2, LINC02412, LINC00906, LOC124904048, PDPK1, POMP, IFT46, NR1D1, GAB2, SCAMP4, FKBP2, IFT27, ABRAXAS1, ZNF781, KCNH8, ENSG00000266905, DHRS11,
LOC107985433, ENSG00000280177, UBE4B, C1orf122, DGUOK, STIL, XIAP, PAGE5, ENSG00000279520, QTGAL, AC123912.1, LINC02897, RAB5B, CASTOR3P, DCSTAMP, CAP2, ENSG00000213189, PROX2, FGFRL1, NAA38, BMS1P1, ENSG00000198948, ENSG00000235790, BRD2, ZNF587,
AC004702.1, RAI14, PAK1IP1, RANGRF, CD34, RBL1, NRG2, MAP3K11, RND1, ENSG00000225193, ENSG00000213888, ENSG00000256514, ENSG00000225760, LINC00690, GON7, TTI2, AKAP8, ZNF394, ENSG00000235214, APEH, CNOT3, ENSG00000256632, ZBTB18, DCAF15, TDRKH-AS1,
LOC101927259, ENSG00000226912, ETV4, ENSG00000279964, TUBB2A, RHAG, TMPRSS4, ENSG00000212127, OSBP2, CFAP97, ENSG00000198923, TPRN, MAN1B1, FSBP, EPC2, AC114956.3, AL008635.1, ZNF875, C2CD5, CDV3, ZNF571-AS1, MAP3K9-DT, CSNK1A1, ENSG00000263096, RNU1-6P,
TNIP1, RNF17, KIF25, SELENOK, FAM76A, CIT, RPLP0, PTPN2, MYCBPAP, ZNF66, MANEALP1, LINC00970, HBE1, ENSG00000272647, E4F1, Y_RNA, ATF7, GRIK5, PHB2, FAM222B, ZNF143, PGAP4, AC010198.1, ARID3B, HP1BP3,
PARAIL, PRECSIT, PRPF38A, PCNT, TMX2, AF241728.1, LYPLAL1, BICRA, ZNF558, LINC00869, U2SURP, GRHL3, TXNL1, AIG1, STPG1, SPINK4, KIF13B, ATG9A, LOC105372165, CDK5RAP3, PKP4, TOMM40L, NUDT9, ENSG00000267395, IFT172,
LINC02613, NMRK1, MROH1, RASGRP3, KCNAB2, MEGF9, TMBIM1, RAB3D, SNORA21, RASAL2, TRMT44, UNC45A, KF459542.1, SLC20A1, NDUFS2, UXT-AS1, TCTN1, ENSG00000166272, ZBTB7B, SLC30A5, ENSG00000268975, PPA1, ACOT8, ZDHHC13, ARAF,
ATF6, ZNF257, DCTN4, ENSG00000280987, SPRY1, NCKAP1L, TLE1, ANO8, IP6K2, ZNF563, ENSG00000267261, ENSG00000229647, CETN3-AS1, TBP, ENSG00000206828, ENSG00000255958, AC034206.1, EP400P1, AKR1D1, LGR4, ZBTB25, ABI2, TRAJ34, PRC1, SLF2,
GATAD2A, ENSG00000230438, MLH1, LMTK2, CDC37, TUBA3FP, ENSG00000253120, CTNND1, STXBP3, LOC124902108, AC099508.1, ZFX, NUP62, MAPK1, PGAP2, TMEM100, AC092567.1, MXD4, HTR5A, SAP30L-AS1, INCENP, LMAN2, ZNF703, ENAM, MIR615,
FKBP5, ITGA11, ERCC2, CKMT2-AS1, PIK3CG, CHCHD7, PRPF40B, H2AC13, CTR9, BAZ1A-AS1, ULBP1, OIP5, ATG5, EPB41L4A, RNU6-481P, VNN3P, PPP1CC, ENSG00000260475, METTL5, RTRAF, ANKRD1, SALL1, SNAPC1, LINC02002, NOVA1-DT,
ENSG00000223749, ENSG00000231471, LIN28B, PLEKHH2, CASS4, ANKRD36, CECR2, PSMG4, TOP2A, AL590666.3, LAPTM4B, AC018552.2, HSPBP1, ANKRD27, EPS15-AS1, NUFIP2, CLGN, ODAD3, GCNT2, LOC100652758, CACNA2D4, AASDH, TMEM198, DNAJC8, LINC01572,
XKR9, SRP54, TRMT6, ZNF791, ZDHHC4, MBD6, ITGA5, SLC25A19, HDAC6, ENSG00000224786, FHIT, FPR1, NUCKS1, BAHCC1, MEIS1, ALG3, P2RX6, ATP6V0E2-AS1, CDK11B, AC084871.1, CDC23, SOAT2, ENSG00000229388, SHKBP1, IPO13,
KHDRBS2, MBNL1, ENSG00000241621, ENSG00000261431, ENSG00000262633, CDK6-AS1, KRT18P52, ART3, TMX2-CTNND1, NRXN2, RNU7-124P, GBA1, GALNT18, RHCE, ENSG00000254119, LAS1L, SMAD3-AS1, LINC02683, ANAPC5, BEND6, PRSS16, IRF7, ACSL6, ETV5, WBP11,
MIR503, HSPA2, AMER1, ANKRD62, ENSG00000273674, TAF12, BLOC1S2, GFPT1, BCR, SH2B2, PEF1, COG5, RAD54L, FILIP1, GLCCI1, MYOM2, BICRA-AS2, PPIE, PLEKHB2, EIF2A, UBFD1, AP004609.1, CAVIN2, MYO1H, OR10A2,
VILL, ADGRB2, MINAR1, MCM9, ENSG00000279114, HOXA6, TRAK1, TMEM161B, CLCN3, ENSG00000237947, SEC31A, SEPTIN11, MTOR, STXBP5L, SPSB3, RNF34, EFHC1, DHCR7, ABCA1, PWWP2A, IBA57-DT, ATP6V0A1, PRKACA, HAVCR2, ENSG00000279281,
PCDH10-DT, GOPC, RNU1-1, MED31, ERAP1, TMEM192, AC124861.1, DRAM2, MRPL44, SLC7A5, BSN, SF1, POMT2, AC090360.1, MIMT1, PPM1K-DT, ENSG00000267905, FBXO17, HIVEP3, CTTNBP2NL, YJU2, ATP5F1B, PIK3AP1, RPS3A, PRRT1,
ENSG00000149557, PRPF8, PCGF3-AS1, PPFIBP1, TM2D2, ELAC2, ARHGAP33, ENSG00000213003, PDLIM5, CDCA3, SEH1L, CCL24, JTB, SNORD59A, AC103952.1, ENSG00000245768, SPIDR, SLC6A14, SHE, IL9R, AP003419.3, CDKN3, NAPEPLD, CAPN7, PHF12,
AMOTL1, MSH2, MSH5-SAPCD1, LOC105372738, RARRES2, CPSF3, CGRRF1, PCP4L1, KC877392.1, WDR74, PSMC3IP, SMARCA2, RPS2P37, CIRSR, SEPTIN7P2, AP002761.4, JUND, COX8A, LOC100420647, CD320, ENSG00000260005, SPATS2, LOC101927588, SUMO1, POLG,
ENSG00000226043, TMA7, AKAP2, SLC22A11, AL161756.1, ACTN3, PEG3, AL034548.1, RBFOX2, MGAT4A, AC092468.1, BRSK2, EFCAB10, EOGT, RNF207, ENSG00000259053, ENSG00000254678, EIF4E, DSCR4, WDR5B-DT, LYZL4, BHLHE40-AS1, GARRE1, DLC1, WDR7,
TIMM9, MYLIP, ACTN1-DT, SLC39A9, ENSG00000269110, ENSG00000272869, LINC02981, CNOT6, PRKD2, NOS3, HMBS, AC026336.2, TASOR, PDCL, AC005041.3, STAR, LINC01431, UBAP2L, ENSG00000224238, ABI1, AL121761.1, PAQR9-AS1, BPTF, TRAF7, WDR62,
ENSG00000257512, ENSG00000271414, DAPP1, AC011257.1, RNU6-174P, AP005899.1, SP1, TACR2, ENSG00000267383, GRAMD2B, STX5-DT, DPAGT1, ARHGEF25, MPRIP, SPRYD7, AL359710.1, TESK2, HMGCS1, UBE3D, UROS, MYO15B, ASPH, FTX, SNHG19, ENSG00000230710,
ALDH3A2, C14orf93, MARF1, ENSG00000261549, TOM1L2, HCG25, ZNF556, NCK1-DT, ENSG00000253618, PRH1-PRR4, AKAP5, RPS15AP15, HINFP, RTL6, ENSG00000230695, PHACTR4, GOLIM4, ZNF436-AS1, TIPARP, NUP98, AC106028.2, TATDN3, ENSG00000237831, ARMH1, RGMB-AS1,
ENSG00000256464, ENSG00000242272, LINC00355, KHSRP, TRIM80P, EPB41, DNAJC9-AS1, STIM1, SLC2A1, RUMY2, ATP2B4, LINC01944, LRRC63, EFCAB3, ZNF721, LRRC41, LIPH, ZNF142, MAP4K3-DT, PRMT2IP, PAFAH1B2, CADM2, RAD51D, ENSG00000231822, ENSG00000179038,
AC135279.4, SLC26A2, UPK1B, PAIP2B, SEMA5B, LSM5, CLTC, LOC124900228, FAM228B, SLC35F2, FKBP8, ENSG00000231920, TFB1M, ZNF503-AS1, M6PR, ENSG00000224063, ITGA9-AS1, NIPAL3, MAP1LC3B, AL451164.1, TMEM214, LINC02709, EPHB3, TRPC6P7, SEL1L,
HPGD, STK35, RNU6-360P, TBC1D13, PHF1, GOSR2, RNASEH1-DT, SAMD9L, PCED1B, NAP1L6P, LOC124904863, VPS53, B9D2, ENSG00000249253, AL353708.1, GRB2, SGMS1, GPR35, TREML4, AOC1, EIF2B5, LINC02453, CAP1, RFT1, ENSG00000136315,
ACAD10, ENSG00000277599, ENSG00000239641, ZNF776, KLHL6, VPS29, FAAP24, SAMD8, CAND1, ENSG00000254518, PODXL2, STARD7, C19orf38, ENSG00000253258, BUB1B, VMA22, ZBTB3, MIR3681HG, PRCC, EIF3K, CFAP61, ENSG00000250244, AL731577.1, AC079305.1, XPOT,
ZNF90, MPV17, CEP89, CDH15, CRISP1, AC025283.2, NCOR2, CXCL3, GTF2A2, ENSG00000266978, PRKDC, GOT1-DT, CT47C1, SLC2A8, LTBP3, RPS6KB2, ENSG00000181355, SNRPD3, CREBRF, ZCCHC7, CIMIP5, CLSTN3, TRPC6P3, TRBV20-1, WHAMM,
ST3GAL5, ENSG00000261717, ENSG00000258529, ENSG00000282870, AC012368.1, OGDH, EFCAB14-AS1, ANXA1, SELENBP1, AL137078.2, PCNX4-DT, EML2, S1PR1, EPM2A, STX7, AC012313.7, ZNF254, TMEM232, CCRL2, CSDE1, FRMD4B, RPL23, YJU2B, CTNNBL1, RBX1,
SMG7, BRIP1, DALRD3, BCL2L1-AS1, FASTKD1, CAPSL-DT, RAN, RPPH1, MPHOSPH9, CERT1, PEAK1, DCAF7, MYLK, NMT1, PRH1, ENSG00000280139, ENSG00000171570, HMGN5, PHF14, ENSG00000280893, STAB2, ENSG00000214145, ASF1B, ZFYVE21, PLEKHA8,
PTPN1, MAP1LC3B2, ENSG00000234142, PJA2, NDUFB2-AS1, PKNOX1, ZNF630, ZNF440, ENSG00000270982, UBAC1, TBC1D31, VSIG10L, ENSG00000267268, BAG1, PLA2G4E-AS1, MIR4999, SLC25A33, TSHZ1, SH2D3C, MARCHF5, FOCAD, EFNA1, ASPM, ZNF625, PI4K2A,
YEATS2, ELL2, ZC2HC1C, NELFE, C4orf36, POLRMT, AL033379.1, ATP13A4, AVPI1, SEPTIN7P11, CHST2, LINC02901, ENSG00000250654, YBX1, EIF4ENIF1, ZBTB7C, NGDN, ANKRD36B, UBB, PLIN3, GPR137, LNCATV, CFAP36, EPAS1, PLBD2,
CHAC2, HEMGN, ZRANB3, ENSG00000256987, API5, CARD14, ALKBH7, NXPE3, GALM, MAF1, CERS6, HSF2, RPL31P7, BAG6, ENSG00000158169, NMD3, ETV1, APOO, RAB40B, ACTR8, PACSIN2, SLC34A3, TMEM217, MAPK8IP3, KRT14,
HOMER2, EEF1A1P23, DCTN6, TXLNA, GIPC1, EMC10, HBEGF, USH1G, TNXB, KANK1, AC112907.3, ZNF433, TTC32, RPS15P1, RAD9B, ZBTB38, DDX19B, ZNF613, FRYL, ENSG00000004866, BCLAF1, LLGL1, SLC25A46, SMAD4, TRUB1,
PLEKHA8P1, MARCHF2, ENSG00000279713, KAT2A, LOC105372430, MTERF2, IKZF4, UVRAG, SELPLG, AAMP, CDK5RAP2, SLC25A14, GOLPH3L, ZNF490, KDM7A, RDH13, SUCLA2, VWA8, GGCT, AL035458.2, LEAP2, OXLD1, CHD2, SPTAN1, TMOD3,
BRCA1, ZCCHC4, SERTAD4, TBC1D22B, LOC105370941, WFS1, CHD9NB, CYSRT1, PNPLA7, TGIF2-RAB5IF, CROCCP2, HOXC-AS1, ZNF555, LIN37, GSDMD, GLIPR1L2, CCNI, FZD4-DT, GLI3, PLA2R1, MRPS18A, SRPK2, ZNF253, MIR3155A, BTD,
PPP1R3B, RNA5SP324, RPSAP45, CUTC, JPT1, SLC30A10, LBX2, FUZ, NAA30, GTPBP2, NOL4L-AS1, ITSN1, UBE2B, MIPOL1, HPS6, PIM2, PLEKHH1, FAM156A, SCUBE1-AS1, ENSG00000237436, CATSPERG, CDON, NEK7, ZNF219, SIRT4,
KCNAB1, ANP32E, LINC02181, ULBP2, RAB11B-AS1, SLC6A6, RSRP1, SWSAP1, NFYC, POLR2H, ATF6-DT, PCCA, NECAB2, DLGAP5, ENSG00000279086, ING3, ENSG00000203709, H2AC6, SP4, AC083900.1, OCIAD1, CCT6A, TENT5B, RRP7A, DSN1,
ATXN7L3B, ENSG00000254120, EED, ENSG00000216378, SNAPC2, SERPINE3, LMO4, SECISBP2L, ENSG00000273340, ENSG00000245750, SMG1, ABCB8, AL035701.1, EPS8, ARHGEF37, ATG4B, IGSF9, AC134349.1, HEY1, G3BP2, MRTFA, LUCAT1, SNX12, ENSG00000227813, TESMIN,
ENSG00000256407, RALGPS1, CFLAR-AS1, VEPH1, ENSG00000281938, TSPAN33, GIT1, LINC01873, SLC25A45, XRCC4, NCK2, MAP7D3, BRD10, ENSG00000259280, GDI2, RWDD3, TXNL4A, AF067845.5, ENSG00000176700, SLC12A6, MCM3, ZNF687, DNAJC19, CORIN-AS1, ESCO1,
TIMM44, DLG4, KHDC4, TOP1MT, NRG4, PPIP5K2, EIF3D, ZMYM3, AOX2P, ENSG00000215380, BBOX1, AP1M1, WDFY3, ATP2C1, CREB3L4, ENSG00000267002, HUS1, CFLAR, FHL2, SDSL, RNU1-36P, KANSL3, DCAF4, NKX3-2, L3HYPDH,
KCTD21, MBLAC2, TSHZ2, GLYR1, GLB1, TSPAN15, FLAD1, PARVB, PIK3CA, RNA5SP60, PAXBP1, PMF1, NUBP2, ENSG00000279489, DMXL1, DDX49, MAST4, PPIL4, CREG1, RPP38, ZNF25-DT, ENSG00000260729, ENSG00000248192, ENSG00000264150, LOC124900447,
AC012615.5, ZNF691, KATNAL2, ERH, SP2, TMEM160, NR3C2, SLC49A3, KRT9, ZNF678, MC3R, AC123595.2, LOC124904542, ZNF32, TFG, TRIB2, SLC25A28, DNAJC30, NUDT3, GEMIN4, SFSWAP, USP6NL, ENSG00000277108, PSMC4, ARID4B,
TRIOBP, FAM120AOS, LINC01446, ZNF443, WDR44, KBTBD3, APOA2, H2AC12, NISCH, CP, ZNF274, GLS, STT3A, ABCB9, UPRT, TRIM35, SNORD2, DXO, ARL17A, ANKHD1, NAA80, COPE, SETD5, ZNF429, RORC,
NNT, IL5RA, RNF139, KMO, ARHGEF9, IVD, AP5Z1, SERAC1, SEC61A1, BAD, RBBP6, VMP1, ENSG00000197943, MAP4K1, RSU1, GLCE, ENSG00000225779, QRICH1, GPR19, NDRG2, POU6F2, SUFU, TRAJ23, FO704657.1, Metazoa_SRP,
GALNTL5, TUBB2B, DPY19L3-DT, CDK18, RBL2, ZNF20, DNM2, JMJD1C-AS1, TDRKH, ARPC1A, TRMT1, UGP2, RPS2P36, FANCM, ERV3-1, MTRFR, TAF7, UTRN, AC126696.1, TNFRSF10B, ENSG00000279859, ITGB5, HNRNPU, MICAL2, NEMF,
TNK2, ACTG1P14, RBM47, TRAPPC14, CCDC162P, ACKR1, TAF1D, AP000769.2, CCBE1, ZNF708, LINC02583, PRRT2, NCK1, HYCC1, PPP4R3B-DT, PCGF3, CCDC74A, AL391863.2, SSBP2, ENSG00000225938, AL137802.2, ENSG00000230313, ME2, EIF6, GNAS-AS1,
MAP3K21, ENSG00000233483, ZBTB7A, ZMYM2, LINC01972, BFSP2-AS1, ENSG00000224988, AC074050.2, MAGIX, GALE, PMEL, ENSG00000116957, MIR4479, ENSG00000258711, TMCO6, RBPMS, CARD8, EIF4EBP3, TNS2-AS1, RNA5SP483, AC008154.1, TARS2, TDP1, NUBP1, PPP1R12A,
RAB8A, PDCD6IPP2, SEMA6A, CLPX, ZNF799, ANKRD11, STX2, ATP6V0D1-DT, PRPF40A, BEX3, DNHD1, ADGRL1-AS1, LCOR, AP3B2, KRT12, RNU2-6P, COPS7A, UBXN7-AS1, AC112236.2, SLC4A5, SESN2, FER1L5, SRP9, ZNF737, PDCD7,
C11orf21, MAST3, ATP6V0E1, STARD9, GID4, ENSG00000279617, SFPQ, NUDT2, HEXA, ENSG00000203497, NDUFB11, AL513314.1, SH2D2A, ENSG00000229539, ARHGAP32, ENSG00000279176, AC005280.1, SLC27A1, ZNF564, UPF2, MBOAT4, KRIT1, BACH2, EPM2AIP1, HAUS7,
SUOX, CYP1B1-AS1, PIWIL2, POLR1C, CDK16, SMIM2-AS1, TNFRSF19, PPP2R3B, AFMID, MIIP, TSPAN31, TEN1, MEAK7, ENSG00000267475, ENSG00000235408, ENSG00000256969, FMNL3, C12orf60, GUK1, EEF1AKMT1, MRPS12, ENSG00000230731, LOC124904151, ERBB2, NDUFB3,
CARD10, CD53, ACTR3C, OSBP, SRRM3, LOC127814295, MIR3122, MTMR12, FAH, PRKD1, ZMYM5, VPS8, RNF10, RPL24, CCDC74B, LINC01300, KLHDC3, THADA, AC011445.2, ENSG00000249514, AC003991.1, BAMBI, AL596094.1, PCNX3, SNX13,
PPP5C, ENSG00000204429, ENSG00000237945, SORT1, ELK1, LOC388282, RBM27-POU4F3, PATZ1, BAZ1B, ENSG00000213204, RPL29P34, MFSD8, CA12, NFIX, ENSG00000234967, TBC1D10B, HK1, FURIN, ENSG00000229140, AGO1, PHF7, EIF4G2, CAPZA1, ATP6V0E2, LOC101927018,
OTX1, ENSG00000280959, SNTB2, NT5DC3, LIMD1, ENSG00000254887, CREBBP, ENSG00000258704, PEX2, CDK5R2, PKDCC, CCDC51, AC026124.2, RIGI, ENSG00000269580, LRRC46, SBDS, RBM15, HSD17B7, AKTIP, ENSG00000261487, ORAI3, GSTO3P, ENSG00000237854, SPTSSA,
RBM34, LOC101928796, AIMP1, MALAT1, MSL3, ENSG00000224162, GDF15, RSBN1L, GRK6, PGK2, HMGN4, SNHG29, ATP8B3, CCDC191, AC092944.1, COPS7B, ATG4A, KAT5, LTAP1, ELP2, PHC3, HDGFL2, USP27X, OASL, PPIA,
TYW1B, SRSF4, FBXW7, LGALS3, KIAA0319, CHP1, ACVR1, CBX5, DNAJC1, AC096992.2, FHOD1, ENSA, ADAT3, MYH10, AC124067.1, PRMT1, MFSD12, SLC25A11, ENSG00000258325, AC011374.2, LOC105373418, LARP1, SASS6, SRXN1, AC005537.1,
MIR575, GPBP1, HMGB2, PLOD3, GLG1, KREMEN1, SH2B1, CYTH2, CPED1, ITPR1, SLC6A12, ENSG00000224505, HSPB6, WASHC3, ZNF341-AS1, AC027279.2, INTS6L, RPS6, SSBP1, SLC2A2, CFL1P8, MBD1, TMEM60, ENO1, ENSG00000283563,
MFGE8, AC134312.2, SNRNP25, INIP, PLXNC1, AC095057.2, RO60, ZNF587B, PRO1804, F11R, LINC03015, AKR1E2, NCOA2, MIR7-3, SUN1, ATF7-NPFF, ENSG00000237499, PYGO2, ORC6, RPL21P92, PSMB1, MBD5, GLRX5, ZNF844, SLC43A1,
BRK1, ASF1A, RRM1, ZNF789, ABHD17B, NFATC4, UBXN8, FOXL1, RBM15-AS1, RIC8B, LOC124900322, AL050344.1, MIR3188, ENSG00000225857, HDAC1P2, SPATC1L, CEP295, TCTA, LCMT1-AS1, ZSCAN20, ING1, CALR, FARSA, AC004233.2, ARL6IP6,
AC024575.1, ABCA15P, GIPR, RGSL1, BCS1L, SEPTIN7, TJAP1, LOC124900316, ZNF780A, UBR2, PTPA, CXXC4-AS1, AL133410.1, AL031118.1, SIX1, NF2, MRPL2, POLR3A, DHX35, RNF167, EGLN2, SCUBE1, NDUFS8, SBDSP1, NEB,
PCNP, AC022098.4, AMPD3, C5orf22, FGFR1OP2, LPCAT4, RNASEH1, IL4I1, OXSR1, WASF3, DHRS3, PDXP, ENSG00000225264, BCRP7, ZNF709, RBM14-RBM4, TPTEP1, ZNF418, SCARNA16, GRPEL1, ZNF281, ZNF431, FAM78A, HPCAL4, ZSCAN31,
ITGB1-DT, ZSCAN32, SNHG20, RNVU1-6, ENSG00000230310, SFTA2, NUP58, GPCPD1, BLOC1S5, ZNF826P, MIR4276, AGPAT1, TMEM53, MMACHC, TMEM230, PYGB, PTPN13, TBC1D8, RNF166, HEXIM2, CHID1, DDX39A, AL450267.1, TLE6, RHOG,
SNX11, ZNF785, URI1, TMEM50A, PPP1R12B, MFN2, SNRPA1, PLS3, ZNF493, CREB1, METTL18, ZNF839, MIR5191, MACO1, ZNF670, MED15, CDYL, ENSG00000261471, MCU, DYNLRB1, MOV10L1, PLK4, ENSG00000268784, KLC4, ENSG00000237004,
RNF141, AL138966.2, RABGAP1L, TACC2, SLC39A1, GPHRB, CCND3, AC079305.3, AC013565.3, STRIP1, COX6B1, DPP3, PRAME-AS, ENSG00000216775, ENSG00000259288, DRC9, AC005162.2, RPUSD1, GNA12, RBM10, LINC00504, SPATA20, RDH16, LOC100421387, QPCTL,
ENSG00000267001, PMVK, SLC35B1, MIR184, RNPC3-DT, OTUD4, RBM22, CCDC18, FGD6, AC005304.1, EIF4A1, RPS17P6, FCHO1, TRAPPC1, LNX2, WDR81, LOC100505985, AC091564.6, PPP1R3D, COQ8B, LINC02971, ADISSP, GYPB, METTL14-DT, VIPR2,
OTUD5, HSP90AB1, TUBB8P7, LINC01780, SCRN3, ENSG00000239523, CETN3, ZNF622, BOD1, ZNF805, DENND4A, FIP1L1, MKKS, CREB3L2, EFNA3, GLRA3, ARHGEF10, NDUFAB1, MIR1208, NSMCE1, ZNF711, PATL1, SLC46A3, NUSAP1, MSMB,
MIR181A2HG, ENSG00000213667, ENSG00000229766, CYREN, ATP5IF1, PSMB10, CIMAP3, SETD3, USP22, AC109464.2, AQP2, LINC00160, MIR7-3HG, CAPRIN2, MAN1A1, RNU6-805P, PHLDB1, ARPC5L, PMS1, PSMC3, AL358472.4, HSD17B12, ZC3H6, TSEN54, ZFYVE27

Factor: PBX2 (PBX homeobox 2)
